Organism: Mus musculus
Source: miEAA, miRTarBase mature

microRNAs (4):
- mmu-miR-1971
- mmu-miR-1981-5p
- mmu-miR-340-5p
- mmu-miR-590-3p

microRNA set: Ank
